Organism: Homo sapiens
Source: DGIdb

Targets (4):
- CSF1R (colony stimulating factor 1 receptor): inhibitor; CIViC, DTC, GuideToPharmacology
- NTRK1 (neurotrophic receptor tyrosine kinase 1): inhibitor; DTC, GuideToPharmacology
- NTRK2 (neurotrophic receptor tyrosine kinase 2): inhibitor; DTC, GuideToPharmacology
- NTRK3 (neurotrophic receptor tyrosine kinase 3): inhibitor; DTC, GuideToPharmacology

Compound: GW-2580
